GO term: response to endoplasmic reticulum stress
Species: Aspergillus nidulans FGSC A4
Database: Gene Ontology annotations
Description: Any process that results in a change in state or activity of a cell (in terms of movement, secretion, enzyme production, gene expression, etc.) as a result of a stress acting at the endoplasmic reticulum. ER stress usually results from the accumulation of unfolded or misfolded proteins in the ER lumen.
Identifier: GO:0034976
Synonyms: cellular response to endoplasmic reticulum stress; ER stress response; response to ER stress
Parent terms: is a cellular response to stress
Child terms with annotated genes: endoplasmic reticulum unfolded protein response (9); ERAD pathway (34)
Aspect: biological process
Evidence codes: IBA biological aspect of ancestor; IEA electronic annotation

Genes annotated directly (4):
- ANIA_00248 (protein pdiB): involved in, IBA
- ANIA_00634 (ADP-ribosylation factor family protein): involved in, IEA
- ANIA_05912 (Arf family GTPase ARL1): involved in, IEA
- pdiA (protein disulfide isomerase PDI1): involved in, IBA

Further genes annotated to more specific terms (40):
ANIA_05351 yos9 ANIA_07721 ANIA_01510 ANIA_00810 ANIA_00909 ANIA_10877 ANIA_08258 ANIA_08817 ANIA_02731 npl4 ANIA_07338 ANIA_03733 sec13 hrdA ANIA_05451 ANIA_06136 clxA ANIA_02045 png1 ANIA_11163 bipA ANIA_00551 mns1B ANIA_03566
ANIA_05748 ANIA_01133 ANIA_08290 rpt4 ANIA_02212 ANIA_04754 ANIA_10556 ANIA_00819 ANIA_00329 ireA ANIA_00770 ANIA_10874 ANIA_03449 ANIA_05774 cdc48
